TFIP11 (Homo sapiens): relations recorded in MSigDB transcription factor motif sets

TFIP11 has its expression controlled by BACH2; E4F1; EBF2; KLF12; MAZ; POU2F1; RFX1; TCF3; TLX2.